Organism: Homo sapiens
Source: Harmonizome dataset GO Biological Process Annotations 2015
Set type: biological process

Genes (109):
AACS, ACVR1C, ACVR2B, ADIPOQ, ANGPT2, APOA2, APOC3, APOM, BAD, CCN2, CDKN1B, CMA1, COL6A2, CPB2, CTSV, CYBA, CYP7A1, EGR1, EIF2B1, EIF2B2, EIF2B3, EIF2B4, EIF2B5, ENSA, ERN1,
FKBP1B, GAS6, GATA4, GCK, GCKR, GIP, GIPR, GJA1, GJB6, GJD3, GLUL, GPAM, GPER1, GPLD1, GPX1, GRIK5, GYS2, HNF1B, HNF4A, ICAM1, ILDR2, IRS2, KCNJ11, LGALS1, MAFA,
NCF2, NEUROD1, NKX2-2, NKX6-1, NOX4, NPTX1, NR0B2, NR1H4, PAX2, PAX6, PCK2, PDK3, PDX1, PFKFB2, PFKL, PKLR, PPARD, PPP3CA, PRKACA, PRLH, PTEN, PTGS2, PTK2B, PTPRN, RACK1,
RMI1, RPS6KB1, SARM1, SELENOS, SERPINF1, SESN2, SFTPC, SIDT2, SIN3A, SLC26A6, SLC29A1, SLC2A5, SLC30A8, SLC34A2, SMAD2, SOX4, SREBF1, SRF, STAR, TCF7L2, TGFB1, TGFBR2, TH, THBS1, TJP1,
TRH, TXN2, TXNIP, UCN3, UCP2, VAMP2, VCAM1, XBP1, ZNF236

Gene set: response to hexose
Any process that results in a change in state or activity of a cell or an organism (in terms of movement, secretion, enzyme production, gene expression, etc.) as a result of a hexose stimulus. (Gene Ontology, GO_0009746)
Link: http://amigo.geneontology.org/amigo/term/GO:0009746
